Gene list: CAOV-4
Species: Homo sapiens
Database: Harmonizome dataset COSMIC Cell Line Gene CNV Profiles
Description: disease: adenocarcinoma (ovary primary) (Cell Line Ontology, CLO_0002196)
Set type: cell line
Association: gene-cell line associations by copy number variation of gene across cell lines
Measurement: copy number variation by microarray

High copy number (462):
MIA3, DUSP10, TAF1A, HHIPL2, MARK1, LINC00862, BROX, FAM177B, DISP1, DDX59, KIF14, AIDA, MTARC2, MTARC1, C1orf115, LINC02817, ZNF281, LOC654342, EXO1, MIR4671, HLX, FMO4, FMO1, RSPO1, INAVA,
FMO3, GPR25, DESI2, CAMSAP2, NR5A2, MIR1295A, CHML, OPN3, SRGAP2B, ZBTB18, CATSPERE, SPMIP3, MIR1295B, KMO, FMO6P, GORAB, WDR64, FH, GNL2, TOP1P1, DNALI1, ADSS2, FMO2, OR2L2, MIR3124,
OR2G6, OR2L8, OR2T12, OR2T6, OR2L3, HNRNPU, OR2M4, OR2M7, OR2M3, OR14I1, CEP170, OR2AK2, OR14C36, DRC8, OR2L1P, OR2L5, MROH9, OR2T5, SH3BP5L, RPS7P5, OR2T2, RGS7, OR2T27, PRRC2C, LYPD8,
OR2T3, OR2T33, COX20, OR2M2, OR2T4, FMN2, SNIP1, OR2M1P, PFN1P2, LOC339529, OR2T1, OR2G3, OR14A16, LOC255654, OR2C3, VN1R5, ZNF670-ZNF695, OR1C1, ZNF670, ZNF669, AKT3, OR2L13, SCCPDH, GCSAML-AS1, OR6F1,
TFB2M, LINC02897, OR2G2, ZNF496, OR2B11, OR2T8, OR2W5, OR2W3, MIR4677, MIR3916, TRIM58, ZNF695, SDCCAG8, NLRP3, ZNF124, OR11L1, GCSAML, CNST, OR13G1, COL20A1, LINC00029, BHLHE23, YTHDF1, FLJ16779, BIRC7,
ARFGAP1, MIR3196, HAR1B, NKAIN4, LOC63930, MIR4326, CHRNA4, AHCTF1, MIR124-3, HAR1A, LINC00623, KCNQ2, TGIF2-RAB5IF, TPD52L2, DIDO1, ZBTB46, GMEB2, MIR550B1, NOD1, DNAJC5, UCKL1-AS1, SOX18, ABHD16B, ZNRF2, MIR550A1,
TCFL5, ARFRP1, ZNF512B, GID8, DPH3P1, PTK6, COL9A3, MYL9, OPRL1, NPBWR2, EEF1A2, SAMD10, HELZ2, LINC00869, MIR647, LIME1, RGS19, TCEA2, C20orf204, RAB5IF, MIR941-1, PPDPF, MIR1914, NDRG3, PRPF6,
SLA2, MIR941-3, UCKL1, DKFZP586I1420, FNDC11, CHMP4B, TGIF2, SLC2A4RG, SLC17A9, ZGPAT, SRMS, RTEL1-TNFRSF6B, SEC22B, ERGIC3, OGFR-AS1, CPNE1, LINC00659, DLGAP4, PDE4DIP, STMN3, RTEL1, SPAG4, RBM12, FER1L4, OGFR,
TNFRSF6B, LOC653513, PXMP4, ROMO1, NTSR1, MRGBP, NFS1, ZNF341, AAR2, NORAD, SLCO4A1, NOTCH2NLA, ASIP, MIR4755, EIF2S2, EPB41L1, RBM39, RALY, MMP24OS, GDF5-AS1, LSM14B, PHF20, CEP250, PPIAL4D, PSMA7,
MTG2, PPIAL4A, GDF5, SS18L1, MMP24, HRH3, EIF6, NBPF14, C20orf173, CNBD2, SACK1C, PROCR, SCAND1, MIR133A2, TRPC4AP, MIR1-1HG, H3C13, CRMA, FCGR1A, MIR1-1, EDEM2, NBPF9, MIR499A, MIR499B, HJV,
AHCY, H2BC18, TXNIP, ANKRD35, LAMA5, RBBP8NL, MIR4758, OSBPL2, GATA5, RBM8A, CABLES2, LIX1L, PIAS3, GNRHR2, ACSS2, PEX11B, RNF115, CD160, MYH7B, POLR3C, ITGA10, NUDT17, ADRM1, RPS21, GSS,
PDZK1, GGT7, DYNLRB1, POLR3GL, MIR1257, TP53INP2, GPHRA, HMGB3P1, NBPF8, MAP1LC3A, ANKRD34A, MIR644A, NCOA6, ITCH, TAF4, NBPF10, PIGU, NBPF12, HYDIN2, FMO5, CHD1L, LOC728989, BOLA1, H2AC20, PRKAB2,
MTMR11, SV2A, LINC00624, OTUD7B, NBPF13P, H2BC21, H2AC21, SF3B4, CDH4, ANP32E, APH1A, C1orf54, CA14, VPS45, MIR554, CGN, PLEKHO1, TUFT1, SNORD56, SELENBP1, TIPE2, LYSMD1, PRPF3, RFX5, MRPS21,
SCNM1, TNFAIP8L2-SCNM1, GABPB2, VPS72, MLLT11, POGZ, PIP5K1A, SETDB1, CERS2, ZNF687, PSMD4, TMOD4, CDC42SE1, PSMB4, SEMA6C, PI4KB, C1orf56, BNIPL, PRUNE1, MINDY1, ANXA9, ARNT, RPRD2, TARS2, ENSA,
GOLPH3L, HORMAD1, ECM1, FALEC, CTSS, CTSK, ANGPT1, MCL1, MIR4257, ADAMTSL4, MED30, EXT1, MIR5194, ASAP1-IT1, ASAP1, CYRIB, ADCY8, GSDMC, CCDC26, LINC00861, SNORA25, LRATD2, EDEM3, COLGALT2, C1orf21,
TSEN15, RGL1, OR2T10, OR2T11, TPR, TRMT1L, PTGS2, PRG4, MIR548F1, OCLM, PDC, RNF2, IVNS1ABP, HMCN1, NIBAN1, SWT1, ODR4, RNU6-72P, MIR181A1, EDARADD, MIR181A1HG, COA6, MIR181B1, LGALS8-AS1, OR2T34,
PLA2G4A, LGALS8, LYST, SLC35F3, NID1, GNG4, GGPS1, HEATR1, MTR, SNORA14B, B3GALNT2, GPR137B, TBCE, MIR4753, MIR1537, ACTN2, CHRM3, TOMM20, MT1HL1, TARBP1, ERO1B, RBM34, LOC100130331, ZP4, PGBD2,
ZNF692, OR2M5, ARID4B, PRRX1, ZNF672, OR2T35, OR2T29, KIF26B, SMYD3, LINC00184, IRF2BP2, RYR2, HYDIN, SEPTIN14P20, PCMTD2, MYT1, FCGR1CP, PCAT1, NBPF15, PPIAL4E, PPIAL4F, LOC388692, LOC645166, MIR1206, H2AC19,
H4C14, H2BC20P, H3C14, MIR1205, MIR1208, MIR1207, LINC02912, CCAT1, POU5F1B, SNORD112, MIR1204, PVT1

Low copy number (2):
CNTN4 RBMS3
